Organism: Homo sapiens
Source: Harmonizome dataset CTD Gene-Disease Associations (part 2 of 2)
Set type: disease
Association: gene-disease associations by manual literature curation
Measurement: association by literature curation

Genes, continued:
RNF19A TRIP6 LPAR6 SLC66A1 HNRNPH2 GET1 G6PC3 MICB ING2 TOR1AIP1 UNC5B RIPK2 HNRNPU RPL7 PCTP SP3 NF1 RUNX3 IL16 GPSM2 CCL17 HK1 EIF5A RARB TLE5
SMARCC1 WWP1 NUDC MYADM INPP4B ABL2 DAPK2 PRKCSH HSPB3 KANK1 SP100 SBK1 SGCB UBE2K TOMM70 GFI1 CCT8 SLC15A4 PEX19 EPC1 IL12RB2 PTPRA HEBP1 BST1 RPN1
RPL27 SEMA4A RAD17 PRKAR2A PLA2G5 NUCKS1 SERPINB8 APEH PARD3 SERINC2 CD34 PSD3 ST14 TINF2 FRMD4A TPP2 NKAIN1 CTSV WBP2 CCL19 ATP6V1E1 TNFRSF25 HNRNPK RAB22A AGO2
OMA1 TWIST1 CBL PSMF1 EHBP1L1 NDUFA8 HBA1 DDIT4L TMEM144 CMKLR2 RDX CYP2F1 PRRT1 POP5 TMPRSS4 HMGA1 HSD17B1 CSHL1 NGLY1 CAMTA1 MRPS18A MRM3 FSTL3 RAB28 LANCL1
MLF2 DNAJA3 MFAP5 NARF S1PR5 ECI2 PRR16 PCSK1N GPSM1 UNC119 MAT1A IL13RA1 PSMA1 ASF1B EEF2K TMPRSS2 CITED4 GPC4 GCHFR NFATC2 CHSY1 WFDC1 PTGES2 AQP7 BLVRA
OGA LIMK2 UBR2 UAP1 DIDO1 IFI27 GALT MYL7 SNTG2 GPT2 GALR2 LGALS4 NOVA1 TTPA RGL1 SLC39A7 SCARB2 CCRL2 COBL SEPTIN4 RBBP6 MYCBP PPP2R5C RRAGD PLEKHA5
SOCS5 TSPAN5 DAG1 EAF2 SLK ITGB8 SNCG DRD5 PNN CKLF RAB8B ACAN CD3D OGN MACF1 ATXN1 GNL3 PASK LHFPL6 GOLGA4 CLTB PTPRE HEBP2 PNPLA8 LHX4
FRAT2 SNORD22 UHRF1 TRPA1 IL15 PSMB3 NR5A1 PDZK1 PIK3CD TFF3 BASP1 PBX1 NAB2 HAO2 TDG SERF2 CRCP GPC3 VSNL1 BLTP3B CARHSP1 RANGAP1 COX6C RPS20 SNAPC5
APOC4 CUX1 GRK3 NTSR1 MSTN ZC3H3 SYTL4 PGM3 KCNK10 SCLT1 FGF8 EMC3 GLRA3 ELL YARS1 HTR6 CD7 UBAP2 MAG CBLN1 PSME4 NUP58 ARPC2 TBC1D7 NGEF
SEMA4B RPL10A KDM2B RNF128 RNASET2 FXN SLC32A1 SALL1 SLC14A2 FNDC4 GGPS1 ATP5ME PURA CLCN5 RECQL SGO2 CRY2 SGK3 LMO4 GPR155 MKLN1 FH DLST LIAS COPS4
DNPEP CHKB DNAJC15 HNRNPM KLF1 ICMT TMEM107 PITPNB AMFR PPCS GNB4 PLS1 CAND1 HLA-DRB5 SPEG RAB21 OSBPL8 MIR146A CEP68 SEPTIN8 UBAP1 MIP TRIM38 PRRC2A PRKN
ANLN TNFRSF10A PDHA1 SLC4A1 ALDH1L1 SLC39A10 KIF22 ATF1 CAD IFNA1 GINS1 ABLIM1 AADAT HOPX EEF1D DHX9 PSEN2 PPRC1 COX17 TRPV2 NDUFA7 CCT7 ADAMTS5 PSMA6 GSPT1
MBD1 ESM1 DMBX1 ZYX DLK1 BST2 CRABP2 SLC6A9 ITGB7 SH3BGRL TROAP PCYT2 PTPRZ1 ABHD1 FGF13 EPN2 PDE10A RAB23 ATP1B2 EML4 RPLP1 ATG12 MUTYH CCKAR SNRPB
SLC35D1 GRHPR PCCB RPL21 FAIM SPRY1 SATB1 COX5B AZIN1 NT5DC2 KRT7 IL1RAP CHAF1B LSP1 KCNQ1 SLC18A1 RASGRP2 CDYL TIGAR KAZN TRPM6 PTBP2 MAS1 GYS1 PNKP
SLCO4C1 ARHGEF12 NR2C2 MED10 RO60 DENND5A GUK1 PTGFRN SLC25A12 BICD2 SMARCA1 MRPL4 PHKA2 ARID4A CLDN23 ORC6 SPAG4 ARHGAP10 CIP2A ENTPD8 OTUB1 RSPRY1 HMGA2 MAST3 ADH4
AAMP PPARGC1B SPINK4 CTU2 MIR15B ESYT1 GRTP1 ABHD17A OSTF1 CBR4 SNX13 MAST4 OIT3 SMAP1 SLC26A5 EIF2AK1 MIR222 DPF1 CLEC3B CCDC93 COG6 TRIP11 STX16 ZIC2 PLA2G12A
RASL11B PLEKHF1 TSLP NAV2 CCNH RIGI CRYL1 NRTN AMACR RAC2 MRC1 METAP2 VDAC2 PDE4D PYY RASA3 WIF1 PIDD1 SYNPO DAB1 OSM SMAD5 GNA14 CYP46A1 GMDS
SCN3A GABPB1 MFN2 AGPAT2 IDH3B STK38 RETREG1 TRA2B SP7 SACK1D PTPRR RAB11A CLIP4 SEPHS1 ASRGL1 RAD51AP1 SPTBN1 RPL5 PSMD4 GLB1 CLCA1 DHODH GNG11 RDH11 UBE2N
SPRY4 GAS5 TSPAN8 PPP2R2A RPS8 RRS1 SHBG TRHR PLCD3 SLC6A20 NDE1 DCPS SLC17A8 SSB PHF1 CNKSR3 HDAC9 NUP98 PEG10 GNG4 HSF2 GOLT1B MT1M GRIK3 PFAS
PDE8A IDH3G APPBP2 POLR1H SPN NMB SAXO6 EIF5B PDZD2 STRIP2 MC4R SLC6A1 CETN3 ABTB3 PEX12 MIB1 HACD1 C1QTNF5 HSBP1 TBC1D1 TAF15 MTF2 SP110 TGIF2 BLCAP
CAST RHOC DIO3 LAMC1 HTATIP2 COL5A1 MECP2 NFIX DMD PTPN12 ETHE1 DOCK8 PPID PKIA APBB2 UBE3A MYBBP1A TBK1 MAGED2 RPL41 THPO SLC12A5 CLOCK CLDN11 UNKL
PWP2 SLC75A1 MIR15A MIR150 P2RX3 HSD17B8 KLHL9 GNG3 TAF5 VAPA SLC24A2 KCNJ10 AGPAT1 DDX52 GPR176 KIF1C XPO5 AFMID HAUS7 MYCT1 PDIA2 TSG101 NPM3 RNF152 CLTA
SNRPF HYI IFT27 KCNG1 POLR2E FAM171A1 FAU NLK PYROXD2 TMEM40 TUBGCP3 FAM13B RIF1 NRCAM C8B LTA4H PRKD3 FZD4 DDX5 IL10RB SLC19A2 MANF OXCT1 PSIP1 GULOP
SRSF3 CD48 ZBTB25 GATM RXRB MVD SYNCRIP FLNA IVL PTGER1 TPT1 CASTOR1 NR6A1 CPVL RUFY1 POLM ADAT1 MIR206 GLRA2 WDR54 TM4SF5 SOCS7 CASKIN1 BTBD9 TSPAN12
AMMECR1 INSM1 P2RX5 OAZ1 SCX FIS1 NOX3 UFM1 HLA-E IPO8 HECW1 GRIK1 CSTF2 HNRNPH3 EYA4 NDUFB3 GFPT2 ASB13 PCBD1 RCBTB2 ADAMTS2 NETO2 BBS9 LYSMD2 ARID4B
SMC6 KIFAP3 PHF14 FKBP3 RAG1 SERPINA7 TXNL1 RFC4 AS3MT MYLIP AHSG VCP SOX2 INPP1 P2RX2 AMIGO2 RGS19 MFN1 FXYD1 EPHB2 KCNB1 DEPDC1B PTPRJ ASIC2 SH3BP5
KIF5B RPL3 RECK SCPEP1 SVIL PTGR1 TNFRSF9 ADPGK CRHBP IGSF3 CEP350 CBFA2T3 FAM171B AP3S1 RASIP1 RAC3 AGFG2 SLC30A6 IFNAR1 MOCS2 MED27 P3H3 ACOT8 FIG4 EARS2
MSH5 TBC1D2 RASD2 GGTA1P SEMA4G CHKA SLC37A4 SRSF2 CDC34 ARNT2 HDAC3 HCAR2 FZD1 PAPPA RPL31 KCNE1 CBLB STK17B PRKCH RANBP1 CYP21A2 ART4 PHACTR2 DLGAP4 PCSK1
GNS FBXL20 TCEAL9 MRPL19 AP2B1 SKI REST MAMDC2 DDX39B RCC2 SYTL2 CELSR1 PGM2 ASCL2 SLC25A23 NELFE HRG WWC1 TOR1A MID1 PPP4R3B SH3BGRL3 PEX13 SMARCD2 AP2M1
CCR9 ATF7IP HIP1R RSRC2 RBM25 PKIB BAIAP2L1 ARL4A MAN2A1 CHN2 PSMA3 ACSM3 NUP88 CDC27 MPZ PCYOX1 FUCA1 MPST TGOLN2 RTKN MYOG NNAT CLEC10A MYO5B FAM13A
PSMB5 FKBP11 EFEMP1 SOX17 H1-0 DNAJB14 TAFA5 AHSP UROS PFDN2 DNAJC8 TXLNA STARD7 RNF183 USP42 RPS27 ALDH3B1 NR2F6 PON3 POLA2 MTHFD1 HIVEP1 SOAT1 COX4I1 PPIC
LIMCH1 ATIC IL13RA2 ARL4C NPL VEGFB PRPS1 CHD2 TUFT1 CPNE8 NCALD GAS2 TOR3A ITGA4 ACSS3 RASA2 FANCB KIFC2 UBE2R2 NFATC1 PPP1R14C MUC13 SNTA1 BRD7 CCDC50
COL22A1 TMEM86A NCAPH VPS36 CREB3 ACAD8 FLOT2 MYL3 CUBN MOGAT2 SUSD2 TUBB1 SCAPER SLC4A11 HAP1 ARPC5 CDC42BPB PCMTD2 TSPAN1 SLC8B1 RAB6A GFM1 BCO1 MRPL49 GNG2
SNN AGPAT4 MMP19 NPEPPS DCAF11 NSFL1C RDH10 NDUFB6 SP4 WLS ERMP1 ARAP2 HDHD3 PPP2R5A IRF4 CRLF1 PDE9A ZIC1 PLCB3 TNPO1 HNF1B RPS9 PRPSAP1 KRT10 UBD
RAP1A GPRC5A CAMK2N1 ADH5 BHLHE41 DUSP8 ITGA10 DIPK1C TMEM222 DDX41 SNAP25 CRABP1 NCOA7 FANCC EPHA1 MRPL12 MYOD1 CTNND1 CYP2J2 EIF3C ANK2 LGR4 RAB20 SIRT3 CAPNS1
KLF12 IRF8 STXBP1 PCP4L1 YPEL5 PPP1R3C CPEB3 ACTN2 NAT8 PPIH ATOSA H2AZ2 CMTM6 REEP3 CPAP CDR2 RUVBL2 SCN5A TFB1M GABRA5 XCL1 TAOK3 GFOD1 EHD2 HEATR1
HPCAL4 DNAJC5 NKX2-1 ATP2B4 SLC48A1 TAPBP SEMA4D APH1B FOXP4 CDCA2 B4GALT7 BARD1 MIS12 RPE MCMBP CCDC138 TRPV5 ENPP4 PLEKHG1 ATG2B ATP13A4 CLDN3 SLC35A1 MRPS31 TRIM39
STMN4 OGFR ADAP2 SLC25A32 IGSF10 CHST11 RNF125 PHF3 TBC1D15 TP53BP2 PLSCR2 TSPAN33 LDLRAD4 GRWD1 SLC49A4 DBNDD2 EYA3 HOXB9 MS4A6A CAB39L REM2 ACOT12 MCOLN1 TMEM63A FBXO2
FYRD1 SYBU NXPH3 CUTC PKDCC ATP6V1H SOX7 SRPX2 PLEKHO2 HEMK1 SEMA3E PRR13 DNMBP CSN2 MRPL33 ARL8B TSPAN3 ASB2 SLC7A10 RAB27B PDE7A NUP153 POLD4 BRD2 ARHGAP29
KIF18A ZAP70 CTNNAL1 SERP1 MAPRE1 PLEC MYBL1 COX7B PAK3 S1PR3 HSD17B6 LASP1 TLR6 YWHAZ MSR1 AKAP9 SLC17A5 HAGH GDI1 CHCHD6 CPA1 HLA-DQA1 SEC14L2 EWSR1 RPL9
AUTS2 HIF3A MANEA NDC1 RHBDF1 UQCR11 LIMK1 NIPSNAP1 NXF1 PABPN1 NPDC1 SP5 DNASE1 RHPN2 PLSCR4 PATJ KCNJ4 HOMER2 AGTRAP PCOLCE2 P2RY6 MLPH OPLAH WIPF1 NEBL
SHANK2 MLXIPL HNRNPR UBQLN1 NEK6 CD82 TMEM158 TARDBP TIPIN VAMP8 DNASE1L3 NDRG4 CLTC ACP3 RPL15 THBS4 RAB3D MAP3K14 KRT5 DHRS4 ALDH5A1 FGF10 IL10RA SGMS1 KAT2B
TTC3 ENPEP ATP5MC1 RSRC1 PGPEP1 EED B9D1 HEG1 CLIC6 APBA3 STAB2 DNAJC21 RBKS LONP2 EIF3I DKK2 ANKH DR1 ACTR2 FERMT1 COX11 TRAM2 SEC13 FBXO3 TRAFD1
GAK CPNE3 BTK ANKRD22 STAM2 E2F4 NDUFA10 PPIL4 MIA NHSL1 TRMT6 STYX SKIC8 MLX SUGT1 PPCDC PDCD1LG2 DDHD2 SLC4A1AP ZFPL1 POLDIP3 MIR497 ADIRF ARL6IP6 RTCB
TRMT11 MRPS7 RNASEH2B PEF1 MRPL11 HELZ DSC1 CUZD1 KLHDC10 ZFAND2B EDA2R MRPL40 ALG9 LRRFIP2 SLIT1 SNAI3 KCNE4 PPP2R3C PIBF1 HBS1L CEP152 DDN CEP63 TIMM17B RAB11FIP2
OLAH GTF2E2 WDSUB1 PRELID3B YIPF3 NR1H4 STS NDC80 KDM1A PPT1 PBLD PPAN PRTN3 DOCK9 PPP1R14B WDR4 HNRNPF AQP5 PKD2 CLK4 TRIM22 EXOSC4 RHBDF2 PIN1 PIK3R2
CD302 GPRC5C IL32 NPR2 CTPS2 LGALS9 JCHAIN RASSF2 SLC44A4 COQ3 PLEKHB1 DSG2 PDLIM4 SUV39H2 DEDD TREM2 CUL4A NELL2 COL4A6 ATP5MG RPS12 MORF4L2 TSPAN4 HTRA3 TMOD1
GIPC1 DCK YWHAQ H19 INCENP CHAF1A CCT5 NEIL3 CD53 PTPN3 SLC51B DNAJA4 CABLES1 IMPA1 SLC26A4 CCR4 PHIP WT1 AKR1B10 SLC7A1 ALDH1B1 PSMC5 BEX4 RAPGEF6 GTF2H4
ATP10D MTPN MRPL16 SLC22A23 CREB3L2 SSR4 DLL3 KLHL5 PSPC1 EXOSC5 ATP6V0B DDX50 RBP2 SPDEF HACD3 GABARAP CHDH PKN2 SHISA5 RPL39 SENP6 NT5C2 MED14 MARCHF7 C4A
TXNDC5 SEPTIN6 RBM17 VPS45 ATP5PB GMPR NLN PPM1K GPR88 SYT11 ESD IL2RB H2AC6 EMB DLX2 SLC4A2 ANTXR2 ACBD3 JMJD6 SLC7A8 DHRS7 CYLD DUSP14 PZP SLC25A3
SPINK1 CDC7 FOXN3 TIAL1 EOMES RAB27A AQP11 CLYBL SEC14L1 BRD8 ATP5PF PPP2R1B CSPG4 CSF3R MXD3 ARL6IP1 RCC1 DNAJB2 DNAJB5 CD3G TENM3 MYO1D TIMM8B STK4 AVPR2
MNS1 WNT3A RBPJ MN1 ADAMTS4 PARP2 RPS16 RPS14 IRF2 DAO TOX3 AIMP1 SLC6A8 NFIA ERGIC1 DOCK1 ANKMY2 COQ4 SPATA6 POLR3D PACC1 RABIF EDF1 KDM7A CST8
GAL3ST1 DAZAP1 CHAD TCF15 LYPD6 DHX33 UBE2Q1 SLC44A3 MFSD6 CCDC85A MARCHF6 NIPSNAP3A TENT4A ELOB STRN4 ST7L SIRPA PYGM CNN3 KMT2A ZBTB20 FMO3 PSMB7 EEF1A2 NCOA4
PDGFC DACT1 RPA1 CAVIN2 LSR ECM1 GGH ETV4 MTHFD1L RIDA LY86 NTRK3 RPL17 ORC1 RECQL4 F11R NSUN4 CMTM5 KIAA0930 LRFN5 GJD4 OBSCN CRNKL1 DROSHA COPS6
NAA25 KRT2 MCF2 PTPN1 IQCB1 TMEM127 MED18 RCCD1 TNKS ASPHD1 MSH6 SLC61A1 TYW3 CRTAP SYT4 GJB6 SLC7A6 RIN3 SIPA1L1 TPD52L2 UBA1 TMEM33 CDCA4 LIN7B WDR3
HDAC7 LCT APLNR NANS SPATS2L TAF7 MYL12A MYBPH ARMCX2 CD84 CIB2 NTNG1 ANGPTL3 MSRB3 MANBA EMCN CHD1 CAP1 CDK19 PRPF40A PAEP RPL30 LRPPRC AP3D1 TTL
RIPOR2 AIF1L CHRND CUL4B RYR3 DMTF1 FAM43A ERBIN BBS2 HLA-DRA PDZK1IP1 IL27RA NDUFC2 RNMT NDN BCAM SLC17A6 RAPGEF2 NMI JARID2 RBM24 DPT KRT4 LMNB2 TIMP4
CTNND2 GRM2 PIPOX NPTX1 JDP2 BAZ1B PALM2AKAP2 FRMD6 RBBP7 OAS2 IQGAP3 NTHL1 MIR21 NANOG CXCR3 CST6 GULP1 APRT LAMP1 MSLN FLNC EIF2S2 BCR CCT6A AZGP1
HES6 COX7C RPS15 IRF6 FOXA1 AMBP CYP2S1 SPRY2 SULT1B1 SSX2IP RGS9 CTSZ KIF3A TMED9 PSMD6 KPNA3 CALML4 SDHC PMS2 MYO10 FOXJ1 SEC24D BACH2 SLC3A1 FCGRT
ESPN MEF2D UQCRFS1 EPS8L2 SERPINA10 GRB7 ASIC1 PAPOLA HAO1 GOLGA8A SSBP4 SNCAIP DIS3 FBH1 DUOX1 ZNF367 KLHL27 SLF1 PEX11B UBAP2L TESK1 PIF1 EIF3E GPRASP1 ACY3
PLEKHM1 GPR107 S100A2 STX8 TASOR CANT1 B3GALNT2 SNX3 UST PACS1 UTP15 COL4A4 MIR26B IFI27L1 CRLF3 RNF113A RAB34 HBG2 SORBS3 MPHOSPH6 TRAK1 CR1L DVL3 MIA2 AP3M2
TCEA2 CHFR ASAP1 PREPL PIK3C2G FUT4 UCHL3 ELL3 HSPBAP1 NMNAT2 NEB IARS1 VRK1 QKI AIG1 GRHL1 INHBC SCARA3 SAC3D1 CDX2 DMPK SH3PXD2A ABCB10 PRPF38B DDIAS
PES1 FANCA USP14 DPYSL4 PLPP1 OLFM1 MEOX2 PPP2R2B PHEX HRH2 COL14A1 GCGR CDK2AP2 PNLIP LRP4 CTCF CBX7 GLRX3 MATN2 CPM EXOSC8 ATP5MF KLHL21 HMGN1 TIMM9
COX15 AIFM2 SCG5 E2F5 COX7A1 LTBP4 FNTB BCKDHA CD70 MAGI1 ELOVL1 HEY2 SEC62 BCL11A DLGAP2 FAM241A FANCM CRYBA4 SLC4A3 RPS23 CRYBB1 RNLS DHDDS DOHH SNRPB2
MIR204 TMEM156 METTL16 EXOC7 INTS3 NOVA2 FAM216A COL26A1 SHC2 NAXE SLC26A6 FMNL3 CCDC14 NAGPA PIWIL2 LRP8 LIN7A CBX5 APOA5 TNS3 IGFALS ITGAE CSNK1G1 SIPA1L2 TSPAN13
RAPGEF3 MND1 HS6ST2 ZC3H12A MRPL13 KDSR PCBP4 RPS26 TRIM54 OAZ2 RCOR2 AP3M1 GAB2 SPTBN2 PURB SOBP HAX1 EBI3 PRKX MASTL SURF1 TCEAL8 SPHK2 GDE1 TTLL7
ERP44 BIRC6 NOD1 DNER SOX5 RPS18 RAB15 PAK6 PSME2 POLD2 GPCPD1 STMN2 BCL11B WNT6 KLHL14 NKIRAS1 F13B SYNGR2 CHCHD2 C8G ISL1 KRTCAP2 MRPS16 MIR214 RHOT2
SWAP70 SHOX2 TM2D1 LRRC47 ITGBL1 NEK9 APPL1 TMEM150A ACSM5 KANK2 PTGDR FITM2 IRF2BPL VPS37B P3H2 NELFA SENP7 TP53INP2 SBF2 GPAA1 CPSF1 RLN1 PMF1 IMP3 OSBPL7
BICC1 HYAL2 ST8SIA3 U2AF2 RTCA PEX5 PEX7 PLCXD1 ACP6 SUPT3H NDUFC1 CCR8 MELTF NSMCE4A TMEM106A VGLL3 TGDS CCR1 LNPEP XRCC4 RIN2 CSRNP1 MPZL1 SULT2B1 IER5L
LPXN COMTD1 PITX2 ANK1 RAPH1 G2E3 SFXN2 JAG2 IFRD2 RAB3B GPX7 BCLAF1 TJAP1 CACNG6 MTURN HOTAIR ACR IFI27L2 GARS1 TM7SF2 UGT1A4 FIGNL1 UQCRC2 CAPRIN1 GLI2
RPS3 NACAD PTPN14 RFFL CHCHD3 EPHA7 SNCB CBX1 SSR2 AHCTF1 STAMBPL1 ME2 LIMS1 POU3F1 SLC30A10 UBR4 TFCP2L1 APCDD1 TPH1 IL18R1 IFT80 NKTR GYPA SLC30A5 CRLS1
USF2 SEPTIN2 GOSR1 ACOT9 NPHP4 UGT2A3 NAA38 LRR1 SLC12A7 ST3GAL2 LAP3 LAMTOR2 UGT2B4 DSTN CAPN6 PRSS8 LRAT GNA13 SMC1A SLC46A1 SERBP1 TAP2 AADAC ENTPD2 MAP2K7
FBXO9 ACVR1C CXXC5 RIT1 SRF UGT2A1 RAD18 LPCAT2 INPP4A CHPF RILPL2 RWDD2B RFLNB URI1 HOOK1 VNN3P HDAC10 AKIRIN2 RREB1 MRPS25 KCNC1 ACTR1A MGAT3 MED30 UBIAD1
SYTL5 TFCP2 ORMDL2 TWIST2 TBXT LARP4B YIF1A DLX4 PLEKHB2 SSTR4 NPY5R SH3BGRL2 TUBB4A MRPL50 CTRL QTRT1 CLTRN CDH4 TREM1 TMEM14C CPNE1 PEX1 ANKHD1 TMEM41B RASAL1
PPM1M ASIC3 METTL6 TAF12 AHNAK2 PDS5B ROPN1L UBAC1 MICALL1 ARHGEF5 EN2 UBA6 NUMBL ABCB5 DNTT CHID1 DGCR6 TM2D2 FEZF2 PAQR4 NPAS3 TRPM3 KCNK15 PPP4R2 HIC2
MRPL22 LIMD1 TSFM KCNIP3 MFF ARID3B PIGN MDP1 CPNE7 TRIT1 CLIP3 SH3TC1 RANBP6 LENG8 GPR83 ABO XKR5 UTF1 ST6GAL1 NOLC1 SLCO1B1 NOTCH2 CSNK1D CORO1A SRSF5
GZMB RPL23 SULT1D1P WNT10B ABLIM3 GDI2 PSMD13 MIR22HG CD5L AMOTL2 PXMP4 SCAF11 PITPNA KPNA1 WNT2B PCF11 ITPK1 CTDSPL MPP7 ASGR2 LPGAT1 GTPBP4 TOR1B CLEC11A PLIN4
PPP1R15B NKX2-5 TMEM98 CD46 BAZ2B TIMM13 PGRMC2 LAT MARCO LAMB2 PIAS1 RCN1 CENPI PRDM1 ABCA5 PMVK VAMP2 FETUB MCF2L PRKCQ SRPK2 SRSF1 KYAT3 ATP10A B4GALNT1
SCFD2 MANSC1 PLA2G4C SETMAR IGKC MECR STARD10 AGPAT5 FAM114A1 EGLN2 GTF2A2 PRPF18 ELMOD3 FOLH1 FNDC3A TCEAL1 MRPL24 RAB3IP SMS KLHL28 TCIM MDFIC NAGA RCHY1 EPC2
DPAGT1 RHOF SMARCAL1 ZCCHC8 SCAND1 ELF2 SF3B3 RAB43 CAPN10 PEX6 MRPL2 HOXC6 SIN3A PRSS16 DYM EID3 APOLD1 THOC1 HSPA12A USP47 NUP35 STMN3 SMPD3 HPX BRIP1
MKNK1 SLC27A5 SULT1C2 POLE CSNK2B HMGN2 ZWILCH ANKRD10 SEMA5A TM4SF4 IKBKE AACS RAB4A C6 FRY ATG7 YAP1 VPS13A ADAM12 ADSS2 ALG2 TNKS2 ARL3 C8A ADSS1
PTRH1 WDR46 SMAD9 ADNP GP1BB SMYD3 FZD6 FZD8 BMP2K TMEM45A TK2 FAF1 STAG1 RCN3 MUM1 RNASE1 CPLX1 CEP57 HIPK3 LARP6 MCC PNKD CAMK1D NR2C1 MFAP2
FABP6 PKMYT1 HYAL1 BTC TMEM176A MOCS1 SLC5A2 MBNL3 SCARA5 SNRPN RPS13 PIK3C3 FAABTP PLEKHA1 TMEM43 ELOVL7 FZR1 SYT6 NKIRAS2 MUCL1 ATP6V1E2 LALBA TULP1 CACFD1 TXNDC15
CRYGD SLC39A2 PAX1 MED25 GPR37L1 MIR638 TMEM168 TRNP1 HDDC2 AOAH XIRP1 CRYBA1 PTPN23 PATL1 CNKSR1 ANKRD13C-DT DRC8 CST7 MRPL39 MRPL46 MRPS23 MIR132 ZBED5 ARL6IP4 GALNT4
RDH16 PIEZO2 DHRS1 THSD4 ROGDI MSI1 GNG10 MIR20A SPNS2 SLC2A14 GIMAP5 GPR27 MED24 STRA13 CPNE4 ZBTB18 ARHGAP8 POLR2B SETDB2 TMEM9 ORC3 CCDC47 PHF13 DKC1 FLCN
SLIT2 LIPA IDE MYH9 RARG NECTIN3 DLL1 PSMA7 TEF IRF3 CYP39A1 MRE11 PEPD AHRR HAS2 FBL CHST6 RLF RPL12 IFT88 PDE11A ILF2 NUP107 XRCC2 ARCN1
SLC38A3 MARS2 RABGEF1 DMRT2 IGSF8 MIR155 WBP1 UPF1 PKIG THOP1 CLEC4F ATAD5 POLR3B TAGLN3 NOP53 CERS5 CCL26 RND2 KRT16 TM9SF2 ONECUT1 ACVR2A PDCD6 ABHD6 PHYHD1
GNPTAB USP32 ATL2 ITPKC EPSTI1 BRAP GHRH ATOX1 MICA SETD4 SDC3 DGKA TXNDC17 PLA2G15 HACD2 NDUFB8 HES2 ITGB1BP1 MRPL20 SRP68 PPP2R3A CD2BP2 NAA15 SUSD3 FMN2
ARHGEF18 SLC39A5 MYEF2 GABRA3 APEX2 HSD3B7 NUDT9 PEX16 LMO1 CLSTN2 TPST2 GLYAT TMT1B ELMO2 HOMER3 PRELP RFK STK40 KHDRBS1 GUCA1A VPS41 PLEKHO1 E2F6 IRF5 BBS4
RAB11FIP1 TBL1X FAR2 NUBPL PTP4A3 VASH1 TLR9 PDE1B CCNT2 TMEM38B TOM1 FRK MYOCD DOK2 HR GTF2IRD1 SUOX IKBIP KCNQ4 PANK2 GPX8 BTBD2 OIP5 HPGDS APOC2
ETNK1 ADHFE1 FGFR4 MT1F PRDX5 KCNA7 DUSP28 FAM234B VPS35L B9D2 UVSSA CER1 USB1 NAA60 SLC49A3 TP63 RGN TRAPPC6A VPS28 ACOT13 USP11 AARD TRAPPC4 ILDR2 RNF126
FZD10 WNT7B ENTPD3 SCML2 TBC1D17 CTNNBIP1 TESK2 KCNH5 PRKAR1B MED6 SLC10A6 DCHS1 LUZP1 RTN4R ALYREF PPP4R3A MYBPC1 PNMA1 TNNI1 RAI2 DPF2 MICAL3 CCDC18 OSGEP METTL5
RPL7L1 SCHIP1 GRIA4 ERCC3 ACVR1 TCEA3 HLA-DMA PXDN NPC1L1 GPRC5B FARS2 NUMA1 GNAZ BMAL2 WSB2 ATP8A1 NECTIN2 PLIN1 ROBO1 MFSD2A ING1 TBC1D8 SRPK1 SATB2 AHCYL1
PAH PTPN18 NDEL1 BPNT1 RAPGEF5 MOS COX7A2L RHBDD2 DYNLT3 SMIM14 MAP3K20 TTC14 TMED4 F2RL3 KAZALD1 CTNNA2 GTF2F1 ACOX3 HSPB2 PRUNE1 MACO1 PRKG2 KANK4 ERP27 PRKRA
CGN RALB NSG1 GALNT6 ZFX ORMDL3 LHX1 EPHB6 MPP1 FAM110C GOLIM4 TBC1D8B BET1 RPL34 UBE2M NDUFA9 MYOM1 CACNA1E ATPAF1 RAB1A PLIN3 ARHGEF1 PIGQ SLC22A17 OAS3
SLC25A16 LRP10 STK25 UBE2E2 SH3BP4 PNLIPRP1 ATRN CHRM4 ADH7 PTAFR GBE1 RPL13 PRKD1 EXOSC2 MID1IP1 DDX21 WWTR1 FTCD TYRP1 SON SLC67A1 CCR6 SUMO1 NSF SPC24
KDM1B MIR135B RMDN3 PRAG1 PROSER3 MIR376C DNAJB12 EXOSC1 C5AR2 FAN1 ALOX12P2 LIPF MVB12A HSH2D DNAJC30 TNNT2 HOXA1 DST TPO AKR1C4 TMEM163 ACSS1 N4BP2L2 SLC38A1 YBX1
SRSF11 SEL1L STK10 PLCG2 POLE3 HLTF ARIH1 HSPB7 WNT5B SESN3 PRPS2 NMU FLI1 DEGS1 DPEP1 GCDH STAU2 SAP18 DNAJC2 TLE1 CSDE1 SASH1 MOCOS AP1G1 RIPK4
NFYB COX6A2 PLAA KRT15 NOP56 PTBP1 RABGAP1L SMARCA2 SACS IL24 CDC42EP1 NFYC BLOC1S6 CHIC2 CTSA MAGOH HCFC1R1 MBTD1 DCAF7 HSPG2 EMX2 GATAD2A ZC3H13 PHC3 ECE2
ZP3 ASH1L IMPDH1 EXOSC9 SEC11C NRBP2 MYCL AKAP8L AHSA2P SLC38A10 CLN3 NDUFB5 API5 CLCN7 NMNAT1 IGHM TNFAIP1 CORO1B NOL8 UGT1A5 PRMT3 SCN2B CD2 BLMH AP1B1
PTPRM PRRG4 FPGS LRRC8C CGNL1 TRIP10 MAGI2 SLC2A6 HUS1 PAN2 ZBTB7B SERPINB3 ALG3 PLA2G12B GOLGB1 SAMD9 MIR29A PHF7 KCTD20 IRGM F2RL2 TMEM68 UBE3C KLHL4 IL22
INSC CMTM3 LPAR3 FAM53C TSN ITPKB CLN5 CORIN PLA2G10 UGGT1 U2SURP GTPBP6 FBXO6 RNF44 MAP7D1 ISG20L2 ADAMTS15 HPDL ENOPH1 CUTA DOLK ULBP2 LMF1 MRPL34 CLEC6A
SPATA2L SEMA4F ADPRHL1 CYB5B LAMA3 LAMA5 AFDN-DT TSKU PLCE1 CGREF1 INSL3 SCN9A SPRED1 ZFPM1 ZBP1 CELSR2 AHSA1 INPP5A CKAP2L PAIP1 PAPSS1 CCDC80 KCNE2 ROBO2 PDIA5
MBD2 DEDD2 SLC12A6 RLIM GNAQ TIA1 RPL18A CDC42EP5 ADCY1 PPFIA4 SLC35F2 NSD2 MOBP KRIT1 EPG5 APBB1IP MRPS12 DNA2 ZNRF1 CHAC2 PDCD10 WDR72 ATXN10 TWF1 MIS18A
MAPK8IP3 RNF146 FEM1B ITPA NDUFB9 SUMF1 KDM5A MLF1 PBX3 CHD9 ENTREP1 RAB24 SNAP23 NINJ2 DET1 SART1 SPINK5 IMPDH2 CHRNG ADAMTS7 SLC5A6 RBM15 REG3G WDR36 SERTAD1
ABHD12 GDF9 COMMD3 ASH2L LEAP2 NAT8B YPEL3 GBP3 ELP3 ANKDD1A IGLL1 ZNF276 OAZ3 SFSWAP GCOM1 TIPRL ZBTB35 A3GALT2 NR2E1 ROM1 TLCD2 CIAO1 TIMM50 GUCA2A MAST1
HBZ ZNF697 MIR205 DRP2 TSC22D4 ADAMTSL1 CEP20 RNF41 FBXL6 CCDC15 INO80E APMAP ZNF22 AMY2B DNAL1 MIGA1 TREX2 LPIN3 ELOVL4 LPCAT3 QPCT USP9X VAV2 PLD3 SRSF10
NUP155 TMED5 KPNA4 REEP5 UPF3B TLN2 ITIH1 PALS2 TBC1D4 RNF4 SHISA2 VAMP1 CD163 TENT5C NDUFS5 GCAT FOXC1 CYP4F2 GTF2I DUSP3 HAT1 FHIT MTHFR ART5 NPY2R
PLA2G2D RMND1 ACSBG1 DCTN6 PLEKHF2 TSEN54 ALKBH7 TMEM134 CCDC25 CPA5 DCAF6 TMEM64 UGT8 MIR183 EXTL1 HDAC11 SYN3 RAB40C FCF1 MORC4 UNC93B1 TTYH2 ARFGEF3 MIR93 TBC1D2B
PLEKHH2 NUDT21 GLB1L PSTPIP1 IRX2 FXYD7 CLN6 PRDM16 ATOH8 SLC43A2 COQ9 STX5 GTPBP3 MTA2 NALCN AP2S1 DCTD SLC39A3 TNFSF15 TCF7L1 RTN2 NDST2 KATNB1 HTR5A PRPF39
ESS2 SLC5A9 KHDRBS3 CFHR1 NDRG3 PIGF PIGW ZRANB3 TUBA3C MAPKAP1 POLR2G SLC9A8 C2CD5 MMD2 GATA5 HS2ST1 SHPRH LMTK1 TMPRSS3 LTB4R2 DSCC1 KLRF1 IRGQ ODAM ARL14EP
NOL12 QTRT2 SGO1 CA7 HENMT1 OLFM2 FGL2 CLDN2 PAK5 CCZ1 RPS7 YWHAG UGT2B15 SKA1 CYP2R1 MAN2B1 EFEMP2 VIPR1 CHRNB1 LGR5 COX8BP ZDHHC2 ENAH SELPLG ABHD14B
CDV3 PDE8B TACR2 GHITM SHANK3 PGLS MCCC1 CKMT2 MLYCD SDCCAG8 HOXA2 TEAD4 BAP1 CTTNBP2NL SLC6A14 STK38L IRAG2 CLIC3 RORB BAG5 USO1 GDPD1 ARHGEF6 NAE1 SLC66A2
SPIN4 NFX1 SCIN CENPW EPHB3 RNF138 GRPEL2 AGFG1 COQ7 MFAP3L NAPA ZNF354A RTN4IP1 SENP1 PARM1 BATF CYP2U1 LILRB4 DCUN1D4 CCDC68 ELMO1 SNX9 TRIM14 MOV10 MTDH
PLEK TNFSF13B CLSTN1 RGS20 GINS3 SRP9 PTS DYSF TSPAN2 ACYP1 MUSTN1 CCNL2 FMO4 KRT80 HEYL BANP E2F7 DNM1L ATP2B2 NR0B1 SRD5A2 REG3A IL18RAP ELAC2 USP16
LRRC1 TSR1 WAPL VWA1 NIT2 ALMS1 RABAC1 CREG2 MFSD11 DCAF5 DENND4A RSAD1 ZHX3 FBXL3 SMYD5 PRPF3 SH2D3C SKP1 H3C8 NCAM2 EVC SLC19A3 MYOZ2 AP3S2 SETD7
CENPO DHX30 TUBG2 RASSF6 PPP1R7 NAPB NUDCD2 SENP5 RPL23A SAV1 NAA10 SLC39A9 EML1 AQR LYVE1 MUC5B RPTOR PPFIA1 TRIM35 MEGF6 TANC2 MRPL3 TRHDE POLR2L MIB2
RPH3AL FAP RNF24 LRRCC1 ELOC PPP1R16B CDKL2 STAC3 CCHCR1 USP48 TMPRSS6 COMMD1 MOSPD2 NDUFB11 PHF10 CLDN10 LPCAT1 PIMREG SYT1 BEX3 CAMK2G JAK3 MIR34A PMM1 BAG2
HLA-C ITPKA PTPN2 KDM5B MSI2 ACVRL1 TNFRSF8 GOSR2 CDC45 ABCF2 IL12RB1 LRBA S1PR2 MT-CO3 LRRC27 HIGD2A DIAPH1 SNX33 SLAIN2 CPO GPR20 ISM1 CEP89 TMEM267 KIF7
CLXN UGT3A1 ARL10 PAOX GATAD2B BCAP31 SNX19 SLC10A4 SDK1 NFU1 PLCH1 ARHGAP30 MARCHF1 GFOD2 PPP1R11 VPS11 VIPAS39 EXO5 YTHDC2 TMEM9B CCDC124 WNT16 BRIX1 GREM1 NRXN1
EPS8 CADM1 FCER1A BEX1 H1-3 IGSF9 P2RY14 NUS1 HNRNPD ITM2C PTGES3 OTUD7B S100A14 TTLL12 APPL2 PBXIP1 IPO7 ASAH2 TRPM8 LAT2 PLAAT4 NXN AMPD2 CDKAL1 RNF34
MED13 GLCE RAB12 PPP1R9A HCRTR1 DIXDC1 RCL1 ROBO4 RNF213 DNAJC7 CUL5 RPL18 TOX SDCBP2 SPCS2 PANK3 SND1 SCN1A WDR1 ALDH1L2 SLIT3 CENPN H2BC4 ADAMTS9 ACMSD
PICALM LAMA4 USP1 RIPK1 YWHAH CLDN5 SLC25A34 SLC66A3 GTF2H3 UBA5 ARL2 MRPL17 CDKN2AIP SH3GLB2 TMEM135 NSD3 ACOD1 SLC29A2 ANKRD33B SRP54 ISY1 LARGE1 IL20RB KLF3 PSMD3
TM7SF3 RSL1D1 PTTG1IP RRP7A ARHGAP24 KCNK9 GNA11 CUX2 PHC2 NGB TBPL1 SMYD1 ANKRD13C AGRP SLC27A4 MOXD1 MAN2B2 AKTIP FOXO4 UBR1 MIR27B GNB5 XPO7 XPOT GIT2
TET1 PRPF19 KMT5A PROM2 SNRNP70 BLOC1S2 MRM2 DERL3 ZBTB24 ATG4B CHML S100A3 MTAP TUB HDHD2 ARSA KHSRP ESRRB OLIG1 DPYS RPLP2 RALGAPA1 REPS1 OSBPL3 PPP1R18
DEGS2 TMTC4 FIP1L1 TRIP4 TNRC6B CCSER2 NUAK1 RELL1 CCDC117 RTKN2 SRSF4 RBM34 RBBP5 RNASEH1 TNFRSF18 HMCN1 RAB11FIP3 PAK4 CERT1 ING4 GZMK C1QTNF6 C1QTNF4 POLD3 MRPL35
ST3GAL3 ADI1 ARMC10 SYT13 PILRA BCO2 CARM1 SHROOM2 USP43 SMPX ACER3 POLG2 CALM2 ELAVL1 NMT2 GTPBP2 DNAJB11 PRICKLE1 C1QC DEFB4A MIR379 EME2 PRND C18orf54 MRNIP
FBRS PARD6G LONRF2 C11orf24 CYB5D2 CIAO3 SPATA3 LYSMD4 C9orf85 FBXW4 MYRF MLH1 GNA15 SLC9B2 EIF3K MSANTD3 MMEL1 COX10 SLC2A12 OLFM4 SPOCD1 MRPL55 KIZ TOP3A UBXN4
PPME1 RING1 MSGN1 USP40 TIMM44 TTC19 ALKBH2 DPM3 SPATA2 SIGIRR MAP3K13 FHDC1 MIA3 NCKAP5 GMIP FAF2 NMRK1 POGLUT3 EFR3A EMC6 MTCL1 TMEM79 OCEL1 NVL DNAJC4
PYCR2 SLF2 COG4 VPS72 SLC18B1 SHROOM1 FAXDC2 GRAMD4 GATD3

Gene set: Hypertension
Persistently high systemic arterial BLOOD PRESSURE. Based on multiple readings (BLOOD PRESSURE DETERMINATION), hypertension is currently defined as when SYSTOLIC PRESSURE is consistently greater than 140 mm Hg or when DIASTOLIC PRESSURE is consistently 90 mm Hg or more. (Experimental Factor Ontology, EFO_0000537)
Link: http://ctdbase.org/detail.go?type=disease&acc=MESH:D006973
